Organism: Homo sapiens
Source: Rat Genome Database disease ontology annotations
Evidence codes: IAGP association of genotype and phenotype

Genes annotated directly (1):
- PIK3CA (phosphatidylinositol-4,5-bisphosphate 3-kinase catalytic subunit alpha): IAGP from ClinVar; IAGP from OMIM; IAGP from ClinVar PMID:16822308; 8 more

Disease: Cowden syndrome 5
A Cowden syndrome that has material basis in heterozygous mutation in the PIK3CA gene on chromosome 3q26.
Identifier: DOID:0081001
Synonyms: Cowden disease 5; CWS5; PIK3CA CONSTITUTIONAL SYNDROME
Parent terms: is a autosomal dominant disease; is a Cowden syndrome
